Organism: Mus musculus
Source: miEAA, miRWalk GO mature

microRNAs (2):
- mmu-miR-15a-5p
- mmu-miR-16-5p

microRNA set: GO0030917 midbrain hindbrain boundary development
